# cellular response to insulin-like growth factor stimulus

Organism: Macaca mulatta
Source: Gene Ontology annotations
Aspect: biological process
Evidence codes: IEA electronic annotation

Any process that results in a change in state or activity of a cell (in terms of movement, secretion, enzyme production, gene expression, etc.) as a result of an insulin-like growth factor stimulus.

Genes annotated directly (1):
- SYAP1 (synapse associated protein 1): involved in, IEA

Identifier: GO:1990314
Synonyms: cellular response to insulin-like growth factor
Parent terms: is a cellular response to peptide hormone stimulus
